Organism: Homo sapiens
Source: ChEA3 tissue library, endocrine glands
Content: genes co-expressed with the factor in samples of this tissue

Co-expressed genes (299):
ABLIM1, ISM1, PRKX, BCL2, ACE2, TMT1A, LRIG1, SBF1, PDXK, AHCYL2, SORT1, SASH1, KDM4B, MED13L, RAPH1, FBXL3, PRMT3, SLC20A2, ARID1B, PARM1, IGSF9B, TNS1, WBP1L, NEBL, CCDC85A,
ARHGAP31, LRP5, TNRC18, TXNDC11, MSL2, SNTB2, PRDM11, SETBP1, BCR, KCTD8, DENND1B, CDK13, RALGAPA2, AKAP1, NR3C2, RFTN1, SMAD6, RP11-709A23.2, HECTD4, FOXE1, CELSR2, TMEM50B, GPRASP3P1, GAL3ST3, GIMAP6,
RPS6KA2, ZBTB44, NFIA, ARHGAP6, USP54, SCNN1B, LIN7A, HIPK3, SLC1A1, OVOL2, PRDM16, AAK1, AFF1, MBTPS1, ZMIZ1, GFPT1, CMTM4, FZD4, SYNDIG1, CYBRD1, ADD3, TTC7A, CRTC3, RPS3P7, EFCC1,
ATOH8, ADGRA3, SNED1, PARD6G, PODXL, SPECC1L, SMAD4, SNX33, CDON, BMPR1A, AXIN2, VPS13D, SH3BGRL2, BLTP1, MAGI1, PFKFB2, GLUL, BMP8B, PRDX3P4, ENPP5, SLC4A4, MEGF6, ZFP36L2, BMF, FLT4,
SNTA1, PELI2, FCGBP, TFCP2L1, IRS1, GLIS3, CELSR1, DENND11, DMXL1, TMTC2, ZFYVE9, ZZEF1, GSN, CAPN7, AGAP1, TOP2B, SACK1F, SH3D19, TSHR, ARHGEF17, CLN5, FAT4, TRIB1, MFHAS1, FYCO1,
IQCF3, BBS9, MAB21L2, WWOX, UNC13B, GTF2IRD2B, HECTD1, TIMP3, ID4, CTAGE4, AC078899.1, ZBTB7C, FAM53B, GIMAP8, HSD17B4, PATJ, GALNT17, PUM2, ZBTB41, IFT140, LIPG, RAB5CP1, KIAA1671, RBL2, CHD6,
LIFR, STAT3, GRHL2, RNF144B, CABLES1, RREB1, ABCA3, ZNF853, KDM4C, ASAH1, STX12, MAP3K2, NPHP4, BICRAL, ZXDA, ZDHHC2, FMOD, ZBTB16, NDFIP1, FER, PTPN21, SLC66A2, RNF38, SCUBE3, ZNF740,
LTBP2, TSKU, PPP1R16B, PTPRS, SETX, ZNRF2, HERC2, SETD3, CABIN1, TOB2, TM9SF2, CDKL2, NPNT, HERC1, PDGFRL, SNX19, PRR15L, SYNE2, MTR, SNX18, ATP8A1, TRIM2, CYP2D6, SPEN, FAAH,
LRP8, MPP7, CTNND1, CUX1, DOCK1, ID1, ADGRL2, TRDMT1, ZCCHC24, SESN3, WDR72, IRF2BP2, DPT, ATXN1, HIRA, STARD13, PLEKHH1, CMAHP, TG, PTPN9, SYNE3, CRY2, FZD1, ARAP2, RP11-47G11.2,
ACADL, PTPRB, LRP2, ZC3H7B, PAFAH1B1, SLC26A7, UTRN, TRRAP, TSHZ3, SLC5A8, BMP8A, ARHGEF5, CREBBP, TMEM245, SMG6, MYO5B, PTPRJ, RTP3, MEIS3P1, SUCNR1, EPAS1, RP11-231C18.3, AKAP13, APBB2, RAPGEF2,
CREB3L2, PIK3IP1, NOTCH1, ZNF638, PARP8, TLE3, PLXNB1, RANBP2, TRAK1, EPB41L5, PCM1, AL513122.1, BIRC6, SPARCL1, ST3GAL1, MYO5C, JADE2, JADE1, SNX1, LPCAT2, GOLGB1, SEMA4A, SORL1, CRYBG3, PPP4R3B,
CDC42BPB, PKP4, HEG1, FEM1B, DEPTOR, COL23A1, ADD1, TRMT9B, LPGAT1, KLHL22, MYCBP2, VPS13C, SAMD12, LRIG3, HIPK1, ACOX1, SH3TC1, CLECL1, XBP1, ELMO1, KMT2C, PPP2R5A, PRKCQ, SPG11

Transcription factor: KLF13 (KLF transcription factor 13)
